ASIC3 (Homo sapiens): relations recorded in MSigDB transcription factor motif sets

ASIC3 has its expression controlled by PTF1A; RXRB; SP3.